negative regulation of cell cycle (GO:0045786)
Caenorhabditis elegans, WormEnrichr library GO Biological Process AutoRIF Predicted zscore

Set type: genes predicted for the term from their co-expression with genes already linked to it

Genes (200):
act-2, ani-1, aph-1, apr-1, ari-1.4, athp-1, athp-2, B0205.9, bltp-2, brf-1, C08F8.3, C32D5.10, C49F5.6, C50B6.3, C50E3.5, C50F2.2, capg-1, cbd-1, ccep-97, cdl-1, cdt-2, ced-3, ced-4, ced-9, cfp-1,
citk-1, citk-2, crml-1, csb-1, ctf-4, cyk-4, D1044.6, daf-18, dcap-2, dnj-5, dnsn-1, dpy-28, drsh-1, dscc-1, dsh-2, dut-1, efl-1, egg-3, emb-5, ergo-1, F10E9.3, F12F6.1, F19B10.5, F23D12.2, F26G1.1,
F31F6.2, F40F8.11, F46B6.5, F56C9.10, fsn-1, gei-6, gld-3, glp-1, gls-1, gon-14, gon-4, gsox-1, hcf-1, hcp-1, hcp-6, hda-1, him-1, hira-1, hmp-2, hsr-9, icp-1, ifet-1, imb-2, ing-3, isw-1,
jhdm-1, jmjd-2, K09E3.7, kin-4, kle-2, lag-1, lat-1, lem-4, lex-1, lin-35, lin-36, lin-54, lsd-1, maco-1, marc-3, mat-1, mbtr-1, mcd-1, mcm-10, mcm-2, mcm-3, mcm-4, mcm-7, meg-1, meg-2,
meg-3, meg-4, mel-28, mes-1, mes-4, mex-1, mex-5, mex-6, mig-5, mip-2, mre-11, mtm-3, nasp-2, nefr-1, noca-1, npp-10, npp-14, npp-3, npp-7, npp-8, oma-2, orc-1, orc-4, panl-3, par-3,
patr-1, pbrm-1, pgap-1, phf-10, picc-1, pig-1, plk-1, pold-1, pole-1, pqe-1, pqn-59, puf-5, puf-6, puf-7, pup-2, rcor-1, rif-1.1, rnr-1, rsa-2, scc-1, scc-3, sel-5, set-14, set-21, sgo-1,
sin-3, smc-3, smc-4, snpc-4, spd-2, spn-4, spr-5, spt-16, sqv-5, srgp-1, sumv-1, sup-17, sur-2, swsn-2.2, swsn-7, T24D1.2, tam-1, tim-1, tlk-1, top-2, trcs-2, tres-1, ubq-1, ubr-5, ulp-1,
ulp-2, unc-40, unc-59, unc-71, usip-1, usp-46, vab-1, vrk-1, W03C9.2, W04A8.6, W06B4.1, wapl-1, wdr-5.3, wee-1.3, wnk-1, xpo-1, Y119C1A.1, Y24F12A.1, Y48G1C.8, Y77E11A.7, zen-4, zif-1, ztf-8, zyg-11, zyg-12
